Organism: Danio rerio
Source: ZFIN single-gene phenotypes, by affected structure or process
Aspect: molecular function

Genes whose perturbation gives this phenotype (1):
- cox7a1 (cytochrome c oxidase subunit 7A1): (increased occurrence) cox7a1<brn6/brn6> ZDB-PUB-240505-3

Phenotype: quinol-cytochrome-c reductase activity
Enables the transfer of a solute or solutes from one side of a membrane to the other according to the reaction: a quinol + 2 Fe(III)-cytochrome c = a quinone + 2 Fe(II)-cytochrome c + 2 H+(out).
Identifier: GO:0008121
Parent terms: is a electron transfer activity; is a proton transmembrane transporter activity; is a oxidoreduction-driven active transmembrane transporter activity; is a oxidoreductase activity, acting on diphenols and related substances as donors; is a active monoatomic ion transmembrane transporter activity
